Organism: Caenorhabditis elegans
Source: Gene Ontology annotations
Aspect: biological process
Evidence codes: IGI genetic interaction; IMP mutant phenotype

Genes annotated directly (9):
- dre-1 (F-box domain-containing protein;F-box protein dre-1): involved in, IGI with daf-12 PMID:17336909
- ina-1 (Integrin alpha ina-1): involved in, IMP PMID:9247263
- mig-10: involved in, IMP PMID:2361334
- mig-2 (Ras-related C3 botulinum toxin substrate 1;Signal recognition particle protein): involved in, IMP PMID:2361334
- unc-39 (Homeobox protein unc-39): involved in, IMP PMID:2361334
- unc-5 (Netrin receptor unc-5): involved in, IMP PMID:12435363
- unc-53 (Adapter protein unc-53;Calponin-homology (CH) domain-containing protein): involved in, IGI with sem-5 PMID:9073451
- unc-6 (Netrin unc-6): involved in, IMP PMID:2310575
- vab-8 (Kinesin-like protein vab-8): involved in, IMP PMID:2361334

GO term: mesodermal cell migration
The orderly movement of mesodermal cells from one site to another.
Identifier: GO:0008078
Synonyms: mesoderm cell migration
Parent terms: is a ameboidal-type cell migration
